Organism: Caenorhabditis elegans
Source: WormEnrichr library Coexpression Predicted GO Cellular Component 2018
Set type: genes predicted for the term from their co-expression with genes already linked to it

Genes (79):
atg-13, daf-1, qui-1, egl-30, mapk-15, F19C6.2, nhr-6, lgl-1, sulp-1, sol-1, dgk-1, pigc-1, nsf-1, syg-2, cfap-20, zag-1, gar-2, sad-1, clh-2, unc-103, unc-18, unc-79, unc-119, mig-2, lim-4,
tyra-3, sax-1, cha-1, unc-26, lgc-10, C33A11.2, npr-17, gpa-7, ztf-3, ldb-1, ubc-21, unc-86, klc-2, glr-1, unc-1, mdt-10, lad-2, mgl-3, dop-5, ubc-17, shw-1, rab-3, ceh-24, dpy-19, che-3,
unc-10, ccz-1, snx-27, dyn-1, mel-26, cgef-1, lgc-39, plp-1, daf-19, magi-1, mbk-2, B0198.3, ceh-44, glc-3, lgc-56, ida-1, cic-1, supr-1, sor-1, jnk-1, trk-1, syg-1, zipt-11, syd-2, unc-104,
drap-1, lgc-58, pmk-3, unc-25

Gene set: Golgi cisterna (GO:0031985)
